Organism: Homo sapiens
Source: Enrichr library Jensen COMPARTMENTS
Set type: proteins located in a subcellular compartment
Resource: http://compartments.jensenlab.org/

Genes (25):
TLR8, TLR3, IL22, DEPDC5, IL2RA, IFNLR1, STAT1, IL22RA2, IFNL2, CLEC16A, PIAS1, LCN2, IL10RB, IFNAR1, OAS1, IL13, ACP7, TLR7, IFNL1, IL17A, SOCS1, CD2, PAK4, IL5, CLCF1

Gene set: interleukin-28 receptor complex
